Organism: Caenorhabditis elegans
Source: Gene Ontology annotations
Aspect: molecular function
Evidence codes: IBA biological aspect of ancestor; IEA electronic annotation

Genes annotated directly (1):
- C50D2.7: enables, IEA; IBA

GO term: ADP-specific glucokinase activity
Catalysis of the reaction: ADP + D-glucose = AMP + D-glucose 6-phosphate.
Identifier: GO:0043843
Parent terms: is a kinase activity; is a phosphotransferase activity, alcohol group as acceptor
